mucosa
Homo sapiens, Harmonizome dataset TISSUES Experimental Tissue Protein Expression Evidence Scores

A membrane lining all body passages that communicate with the air, such as the respiratory and alimentary tracts, and having cells and associated glands that secrete mucus. (BRENDA Tissue and Enzyme Source Ontology, BTO_0000886)

Set type: tissue
Association: protein-tissue associations by integrating evidence from experimental studies
Measurement: association by data aggregation

Genes (51):
NPM1 NUCLEOLIN FUS TOMM20 AKAP1 SRSF6 TRAP1 C1GALT1 CHAMP1 RAMAC FABP5 ALYREF TENT4A CDK9 SCEL GTF2I VASP IL1RN PPM1G SERBP1 POLD1 A2ML1 HNRNPA2B1 SF3A1 RPL10
SCAF8 PPP1R8 ZNF518B HDAC2 HNRNPC HNRNPM HNRNPK DSC2 COPS5 UBTF GOLGB1 HNRNPL LYPD3 ZC3H18 LMNA MDM2 S100A8 S100A9 RAB7A RBM8A HMGB1 KARS1 CMTM2 KRT5 KRT1
BACC1
